Relations of Homo sapiens VEGFA in MSigDB transcription factor motif sets, through Pathway Commons

VEGFA has its expression controlled by AHR; CDC5L; CEBPA; DDIT3; EGR1; EGR2; EGR3; ESR1; ESRRA; GTF3A; HIF1A [PMID 8756616, 8816435, 8917528, 11739637, 14645546, 14744778 and 16 more]; HNF4A; JUN; MAX; MAZ; MIF; MTF1; MYC; MYOD1; NFIL3; NR1H4; PPARA; REPIN1; RFX1; RXRA.
VEGFA has its expression controlled by SMAD1; SP1; TCF12; TCF3; TFAP2A [PMID 8756616, 8917528, 14744778, 17804822, 22735262]; TFAP4; VDR; ZBTB14; ZIC1.